kinetochore organization (GO:0051383)
Caenorhabditis elegans, WormEnrichr library GO Biological Process GeneRIF Predicted zscore

Set type: genes predicted for the term from their co-expression with genes already linked to it

Genes (200):
usp-4, Y66D12A.19, catp-6, npp-12, ani-2, fbxa-197, npp-14, duo-1, F44E7.4, dgtr-1, Y59A8B.21, bath-19, rmh-1, parp-1, ppw-1, sep-1, egg-4, clk-2, ect-2, npp-9, btf-1, T14B4.1, maph-1.2, K11H3.4, H05L14.2,
R07B7.2, aspm-1, hcp-2, Y56A3A.16, prg-1, F54E12.2, egg-1, ints-2, Y53C12A.11, par-4, B0250.7, herd-1, nmy-2, cyp-31A3, such-1, tat-3, rme-2, morc-1, vps-35, heri-1, ubr-1, nefr-1, C17H12.2, mut-7, him-6,
slmp-1, gla-3, ntl-2.2, vps-54, ced-3, sdha-2, C14B1.7, puf-8, tbcd-1, kca-1, lrg-1, wrn-1, cyp-31A2, acly-2, cin-4, rtel-1, rrf-3, R119.1, F45F2.10, R10H10.7, hpo-40, pold-1, ZK637.6, npp-15, elli-1,
rpl-11.1, D1044.6, ythc-2, psme-4, K12D12.5, C27F2.7, T19B4.5, him-1, Y41D4B.4, K09D9.12, cgh-1, gfat-1, egg-6, mars-1, dcaf-1, npp-6, imph-1, egg-2, C16A11.4, M116.5, uba-2, csr-1, hrde-1, bath-12, Y48G1BL.5,
K11H3.8, adpr-1, Y102A5C.5, vps-8, gld-1, znfx-1, Y43F11A.6, ttc-37, pid-5, kars-1, mrp-4, F54D10.4, lotr-1, rpn-1, egl-45, rde-1, Y82E9BR.2, Y57A10A.1, smgl-1, C06A1.4, ife-3, ppw-2, F25G6.9, htp-3, Y35H6.3,
C13B4.1, hcp-1, smc-6, prde-1, dna-2, msh-2, Y65A5A.2, let-716, mrp-7, gex-3, Y53C10A.1, memi-1, chc-1, parg-1, msh-5, cdc-48.2, C16A11.3, ints-1, T07C4.3, K05C4.4, cye-1, sart-3, vha-7, cbd-1, zim-3,
plk-2, mut-14, glh-2, Y54G11A.1, wago-4, gfat-2, R06F6.8, tpp-2, hsp-1, cyk-3, C16A11.5, Y57A10A.31, zyg-9, mre-11, hpo-27, Y37H2A.18, fln-1, duo-3, mip-2, ztf-20, T23H2.3, C30G12.6, vps-13A, rpn-2, pole-1,
met-2, cul-3, prg-2, hum-2, ears-1, ddx-19, wago-1, plk-3, rga-3, fbf-2, ptc-1, atl-1, hsp-90, msh-6, klp-18, T26A5.2, spd-5, chs-1, mel-28, Y53F4B.9, polq-1, rod-1, perm-1, ocrl-1, cars-1
